GO term: helicase activity
Species: Xenopus laevis
Database: Gene Ontology annotations
Description: Catalysis of the reaction: ATP + H2O = ADP + phosphate, to drive the unwinding of a DNA or RNA helix.
Identifier: GO:0004386
Synonyms: ATP-dependent helicase activity
Parent terms: is a nucleic acid conformation isomerase activity; is a catalytic activity, acting on a nucleic acid; is a ATP-dependent activity
Child terms with annotated genes: DNA helicase activity (47); RNA helicase activity (82); DNA/RNA helicase activity (3)
Aspect: molecular function
Evidence codes: IEA electronic annotation

Genes annotated directly: enables, IEA (30):
aqr.L, ascc3.L, blm.L, blm.S, ddx11.L, ddx19b.L, ddx19b.S, ddx21.L, ddx21.S, dna2.S, ercc2.L, helz.L, helz.S, ighmbp2.L, mcm3.L, mcm5.L, mov10.L, mov10l1.L, recql.L, recql5.L, rtel1.L, setx.L, snrnp200.S, upf1.L, upf1.S,
wrn.L, XB5951253.L, zgrf1.L, znfx1.2.L, znfx1.L

Further genes annotated to more specific terms (102):
atrx.L, brip1.L, chd8.L, chd8.S, ddx1.L, ddx10.S, ddx17.L, ddx18.L, ddx18.S, ddx20.L, ddx23.L, ddx23.S, ddx24.L, ddx25.L, ddx27.L, ddx28.L, ddx31.L, ddx39a.L, ddx39a.S, ddx39b.L, ddx3x.L, ddx3x.S, ddx4.L, ddx4.S, ddx41.L,
ddx42.L, ddx42.S, ddx43.L, ddx46.L, ddx47.L, ddx49.L, ddx49.S, ddx5.L, ddx5.S, ddx51.L, ddx52.L, ddx52.S, ddx54.L, ddx54.S, ddx55.S, ddx56.L, ddx56.S, ddx59.L, ddx6.L, ddx6.S, dhx15.S, dhx16.S, dhx29.L, dhx30.L, dhx30.S,
dhx32.L, dhx33.L, dhx35.S, dhx36.L, dhx36.S, dhx38.L, dhx38.S, dhx40.S, dhx57.L, dhx58.L, dhx58.S, dhx9.L, dhx9.S, eif4a1.L, eif4a1.S, eif4a2.L, ercc3.L, ercc6l.L, fancm.L, helb.L, ifih1.L, mcm2.L, mcm2.S, mcm4.L, mcm4.S,
mcm5.S, mcm6.2.L, mcm6.L, mcm6.S, mcm7.L, mcm7.S, mcm8.L, mcm9.L, mtrex.L, mtrex.S, pif1.L, polq.L, recql4.L, rigi.L, ruvbl1.L, ruvbl1.S, ruvbl2.L, ruvbl2.S, smarcad1.S, supv3l1.S, tdrd12.L, tdrd9.L, twnk.L, xrcc5.L, xrcc6.L,
ythdc2.L, zmcm3.L
